# phosphoenolpyruvate carboxykinase (ATP) activity

Organism: Arabidopsis thaliana
Source: Gene Ontology annotations
Aspect: molecular function
Evidence codes: IBA biological aspect of ancestor; IEA electronic annotation; IMP mutant phenotype; ISS sequence or structural similarity

Catalysis of the reaction: ATP + oxaloacetate = ADP + CO2 + H+ + phosphoenolpyruvate.

Genes annotated directly (2):
- PCK1 (phosphoenolpyruvate carboxykinase 1): enables, IMP PMID:19807880; IEA; IBA
- PCK2 (phosphoenolpyruvate carboxykinase 2): enables, IEA; ISS; IBA

Identifier: GO:0004612
Parent terms: is a phosphoenolpyruvate carboxykinase activity
